phospholipid biosynthetic process
Canis lupus familiaris, Gene Ontology annotations

The chemical reactions and pathways resulting in the formation of a phospholipid, a lipid containing phosphoric acid as a mono- or diester.

Identifier: GO:0008654
Synonyms: phospholipid anabolism; phospholipid biosynthesis; phospholipid formation; phospholipid synthesis
Parent terms: is a phospholipid metabolic process; is a lipid biosynthetic process; is a organophosphate biosynthetic process
Child terms with annotated genes: dolichyl diphosphate biosynthetic process (1); sphinganine-1-phosphate biosynthetic process (1); sphingomyelin biosynthetic process (11); isopentenyl diphosphate biosynthetic process (5); geranylgeranyl diphosphate biosynthetic process (6); dolichyl monophosphate biosynthetic process (6); trans, trans-farnesyl diphosphate biosynthetic process (1); glycerophospholipid biosynthetic process (126); dimethylallyl diphosphate biosynthetic process (1); dolichol phosphate mannose biosynthetic process (2)
Aspect: biological process
Evidence codes: IEA electronic annotation

Genes annotated directly: involved in, IEA (16):
- PIP5K1A (phosphatidylinositol-4-phosphate 5-kinase type 1 alpha)
- PLD6 (phospholipase D family member 6)
- FITM2 (fat storage inducing transmembrane protein 2)
- AGPAT2 (1-acylglycerol-3-phosphate O-acyltransferase 2)
- CEPT1 (choline/ethanolamine phosphotransferase 1)
- GPAT3 (glycerol-3-phosphate acyltransferase 3)
- CHPT1 (choline phosphotransferase 1)
- PISD (phosphatidylserine decarboxylase)
- FLVCR1 (FLVCR choline and heme transporter 1)
- SELENOI (selenoprotein I)
- GPAM (glycerol-3-phosphate acyltransferase, mitochondrial)
- FITM1 (fat storage inducing transmembrane protein 1)
- GPAT2 (glycerol-3-phosphate acyltransferase 2, mitochondrial)
- AGPAT1 (1-acylglycerol-3-phosphate O-acyltransferase 1)
- GNPAT (glyceronephosphate O-acyltransferase)
- CDIPT (CDP-diacylglycerol--inositol 3-phosphatidyltransferase)

Further genes annotated to more specific terms (139):
A0A8I3NLZ1, ABCA8, ABHD4, ABHD5, ABHD8, ALOX15, APOA1, APOA2, ARV1, ATG14, ATM, CDS1, CDS2, CERS1, CERS4, CERS5, CHKA, CHKB, CISH, CLN3, CWH43, DEGS1, DGKA, DGKE, DGKG,
DGKK, DGKQ, DHRSX, DOLK, DPM1, DPM2, EFR3B, ETNK1, ETNK2, FDPS, FIG4, HDHD5, HMGCS1, HYCC1, HYCC2, IDI1, IMPA1, IMPA2, INPP4A, INPP4B, IP6K1, IP6K2, IP6K3, ITPKA, ITPKB,
ITPKC, KDSR, LIPH, LIPI, LOC100856339, LPCAT2, LPCAT3, MBOAT7, MPPE1, MTMR3, MTMR4, MVD, MVK, NUS1, OSBP, PCYT1A, PCYT1B, PCYT2, PEMT, PGAP2, PGAP3, PGAP4, PGS1, PI4K2A, PI4K2B,
PI4KA, PI4KB, PIGB, PIGC, PIGF, PIGG, PIGH, PIGK, PIGL, PIGM, PIGN, PIGO, PIGP, PIGQ, PIGS, PIGU, PIGV, PIGW, PIGX, PIGZ, PIK3C2A, PIK3C2B, PIK3C2G, PIK3C3, PIK3CA,
PIK3CB, PIK3CD, PIK3CG, PIK3R1, PIK3R2, PIK3R4, PIP4K2A, PIP4K2B, PIP4K2C, PIP5K1B, PIP5K1C, PIP5KL1, PITPNC1, PLCG2, PLD1, PLD2, PMVK, PNPLA3, PTDSS1, PTDSS2, PTPMT1, SGMS1, SGMS2, SOCS2, SOCS3,
SOCS4, SOCS5, SOCS6, SOCS7, SPHK2, SPTLC1, SPTLC2, SRD5A3, TAMM41, TMEM150A, TTC7A, TTC7B, UVRAG, VAC14
